Organism: Homo sapiens
Source: ChEA3 tissue library, adipose
Content: genes co-expressed with the factor in samples of this tissue

Co-expressed genes (300):
AFG2A WDR31 PLEKHA3 ZNF426 CEP43 PDZD7 CEP97 LIPG SAG ZBTB8B ATP6V0A2 LRRC69 MMS22L HACE1 RBM41 MYO9A ZNF570 GPR157 ZNF268 NAALADL2 PXMP4 BTBD7P1 PDZD8 NT5DC3 NUDT6
HINFP RAD54L2 EFCAB11 SNX22 GDPGP1 CNTLN ZSWIM1 KIN ABHD18 AP4S1 KAT7 ZNF70 SNAPC3 RP11-229P13.2 AFMID SLC1A6 SLC15A1 MOGAT3 ZNF546 GEMIN6 TNFRSF13C ZNF562 SLC41A2 CDH7 KCNMB1
ZNF527 RIC3 SFI1 CARMIL1 TSLIG1 RPGRIP1L ZNF26 MIMS1 NPFFR1 ZNF506 ZBTB8A VPS33A INTS6 PARD6B TBC1D7 SRGAP1 GDAP2 SNX27 PIAS2 ZNF100 ZBTB20 ERCC4 RBBP5 TMEM41A PRRG3
CNNM2 MARVELD3 PGBD4 TTLL5 RP11-38O23.4 TNRC6B RP11-44M6.3 SCYL3 KLHL8 PIGR CDKL5 NCALD TRIM72 KCNJ15 METTL2A SENP5 SPATA17 AC000367.1 PPIAL4G CEP41 ZNF284 TIMM50 MTO1 FBXO48 NHLRC2
CTD-2369P2.10 KLHL7 ZNF652 SYT12 RICTOR MYO15A FANCD2 NAPG RAD51C PRKN TRIM38 STRIP2 CYP1A2 SHOX PLCE1 GAREM1 ZNF286B IBA57 RIPPLY3 MS4A10 SRCIN1 PIGX SLITRK5 PATJ ZNF578
FAM234B CPEB1 RP5-994D16.11 PHIP LLNLF-187D8.1 WDR43 ACSF3 LRRC4C ZNF333 SCN3B PCDHB9 ALG14 WDR36 GPATCH2 USP49 GINS4 APOBEC3D SLX4IP IFT88 HEPACAM RP11-617J18.1 ZNF891 SKIDA1 APOOL SLC35F1
MIR9-1HG ZNF66 TRIM59 DCLRE1C CNR2 RND2 ANKS1B SLC25A45 PAK3 BMPR1B SHC4 KIR3DX1 P2RX4 CD226 ASB15 FOXP2 STXBP4 PPARA RPS2P45 ICA1L CCR4 SCRG1 ASAP1 MMACHC PCSK6
KICS2 OSBPL6 PCDHB1 VRK3 TOX4 MGAT4C RP4-569D19.5 ZNF836 DR1 KIAA1210 MRPS23 STK31 FAM110B RSRC1 RGS9 DNMT3A RAD52 ONECUT2 DSTYK ATXN7 ATG10 RP11-473P24.2 RP11-93O17.2 HAUS3 SLC30A7
ZNF483 ANK3 SYT14 PPIL6 SLC35E2A PCNX2 LCLAT1 FOXL2NB RNF168 ADH6 CELF4 SPECC1 METTL21A CTSLP2 ASB3 PIK3C3 RP11-334E6.2 SMG1P7 RP11-480O10.2 TET2 ACVR2A RP11-350G24.2 RBM23 RPS6KA5 ZBTB25
HMGN1P14 RP11-628J14.1 PCDHGA10 ATP1B2 BTBD9 AMER3 TTC7B GJD2 SYT5 SNRPD1 ARID3A ZNF200 HOOK3 SYCP3 CACNA1D KBTBD7 GRIN2B AC073055.2 RP11-503N18.5 UBTFL9 CNKSR2 PYGO1 CD47 DENND4A RPS3AP46
SPATA4 ACSL6 ZNF280B SUZ12P1 TRIM41 GPR35 CHST12 EXPH5 ZNF414 TMPRSS3 GCNT4 RP11-217O12.1 GRM3 LDB3 KCNJ3 LCOR AC073065.3 RFTN2 TBR1 LRRC37A NMD3 ZDHHC2 SENP2 MPZL3 LIPH
SLC35D1 EMX2 OCLN NPAS3 AC091493.1 SLC14A1 RP11-43P5.1 SAMD12 CFAP157 FBXO21 PCDH9 EEF1A1P14 BCDIN3D PITX1 PAX1 CACNB4 SLC3A1 CTD-2062F14.2 PAX5 GPR85 SAR1B CELF5 SLC26A4 ARHGAP28 RPGRIP1

Transcription factor: ZNF568 (zinc finger protein 568)
